Organism: Homo sapiens
Source: Enrichr library OMIM Expanded
Set type: genes associated with a disease
Resource: http://www.omim.org/downloads

Genes (96):
JAK1, ADCY2, GNAQ, GNAS, ADRB2, CAV1, TFAP2A, OFC4, DRD1, TSHB, APC, ARHGEF4, JAK2, MEN1, NHERF1, PPP2CA, OFC1, HDAC2, NCOR2, PRKACA, HNF1A, CREB1, DRD2, AHR, CTNNB1,
PTPRU, PTPRK, CSNK2A2, PTK2, CDH1, IRF6, IGF1R, EGFR, RGS18, CRHR1, TBX22, SUMO1, EP300, MSX1, UBB, ADORA2A, TP63, ARNT, CDX2, TSHR, LHB, PLAG1, AXIN2, CCND1, THRA,
CXCR2, BMP4, AIP, NFKB1, HOXA2, HSP90AA1, PTPN13, GTF2B, CAV3, LHCGR, MTR, HNF4A, CDK1, AKAP13, SATB2, KPNA2, HNF1B, OFC2, MTHFR, VIPR1, L1CAM, NECTIN1, RELA, CREBBP, CGA,
GIPC1, HMGA2, CSNK2A1, OPRD1, PPARA, STAT3, OFC3, SMAD1, FOS, ADCY5, ADCY1, CEBPA, BUB1, FUS, PTGIR, GNAI2, POU2F1, IQGAP1, CTBP1, PIK3R1, NR2F1

Gene set: orofacial cleft
